Organism: Drosophila melanogaster
Source: Gene Ontology annotations
Aspect: molecular function
Evidence codes: IBA biological aspect of ancestor; IDA direct assay; IEA electronic annotation; IMP mutant phenotype; ISS sequence or structural similarity

Genes annotated directly (25):
- Ste:CG33247 (Ste:CG33247): enables, IMP PMID:19422836; IEA; IBA
- Ste:CG33239 (Ste:CG33239): enables, IMP PMID:19422836; IEA; IBA
- Ste:CG33236 (Ste:CG33236): enables, IMP PMID:19422836; IEA; IBA
- Ste:CG33241 (Ste:CG33241): enables, IMP PMID:19422836; IEA; IBA
- SteXh:CG42398 (SteXh:CG42398): enables, IEA
- CkIIbeta2: enables, IEA; ISS; IBA
- Ste12DOR (Stellate 12D orphon): enables, IEA; IBA
- Arms (Ankyrin repeat-rich membrane spanning): enables, IBA
- SNF4Agamma: enables, IBA
- Ste:CG33243 (Ste:CG33243): enables, IMP PMID:19422836; IEA; IBA
- l(3)80Fj (lethal (3) 80Fj): enables, IBA
- Atg13 (Autophagy-related 13): enables, ISS; IBA
- Ste:CG33238 (Ste:CG33238): enables, IMP PMID:19422836; IEA; IBA
- Ste:CG33237 (Ste:CG33237): enables, IMP PMID:19422836; IEA; IBA
- CG40635 (uncharacterized protein): enables, IEA
- Ste:CG33242 (Ste:CG33242): enables, IMP PMID:19422836; IEA; IBA
- Ssl (Suppressor of Stellate-like): enables, IDA PMID:11874456; IEA; IBA
- Ste:CG33245 (Ste:CG33245): enables, IMP PMID:19422836; IEA; IBA
- CkIIbeta: enables, IDA PMID:8268212; IEA; IBA
- Ste:CG33240 (Ste:CG33240): enables, IMP PMID:19422836; IEA; IBA
- Ste:CG33246 (Ste:CG33246): enables, IMP PMID:19422836; IEA; IBA
- Atg17 (Autophagy-related 17): enables, ISS
- Ste:CG33244 (Ste:CG33244): enables, IMP PMID:19422836; IEA; IBA
- CycJ (Cyclin J): enables, IEA
- CG9286 (uncharacterized protein): enables, ISS

Further genes annotated to more specific terms (64):
- CycB (Cyclin B)
- bsd (back seat driver)
- Parp16 (Poly(ADP-ribose) polymerase 16)
- Sin1 (SAPK-interacting protein 1)
- Cdc37 (Cell division cycle 37)
- CycE (Cyclin E)
- CycA (Cyclin A)
- ksr
- Rheb (Ras homolog enriched in brain)
- CG9123 (uncharacterized protein)
- Tctp (Translationally controlled tumor protein)
- CG9593 (uncharacterized protein)
- Pgam5 (Phosphoglycerate mutase 5)
- CG40191 (uncharacterized protein)
- Cks85A
- koko (kokopelli)
- mnb (minibrain)
- jeb (jelly belly)
- Pka-R1
- Ras85D (Ras oncogene at 85D)
- par-6 (par-6)
- CycY (Cyclin Y)
- CG16903 (uncharacterized protein)
- CycH (Cyclin H)
- dap (dacapo)
- CG8060 (uncharacterized protein)
- Cks30A
- Mo25 (Mo25)
- trbl (tribbles)
- CG31832 (uncharacterized protein)
- Mob3
- Lkb1
- CG12608 (uncharacterized protein)
- l(2)gl (lethal (2) giant larvae)
- sws (swiss cheese)
- CG1791 (uncharacterized protein)
- CG14408 (uncharacterized protein)
- CycC (Cyclin C)
- chif (chiffon)
- CycT (Cyclin T)
- pcs (parcas)
- sty (sprouty)
- CycK (Cyclin K)
- gnu (giant nuclei)
- Dap160 (Dynamin associated protein 160)
- Mat1 (Menage a trois 1)
- Pka-R2
- Stlk
- Pdk1
- CycG (Cyclin G)
- CG8441 (uncharacterized protein)
- Hexim (Hexamethylene bisacetamide inducible)
- mats (mob as tumor suppressor)
- CycB3 (Cyclin B3)
- CG41520 (uncharacterized protein)
- ASPP (Ankyrin-repeat, SH3-domain, and Proline-rich-region containing Protein)
- Cdk5alpha (Cdk5 activator-like protein)
- Wee1
- RpLP1 (Ribosomal protein LP1)
- Rac2 (Rac2)
- CycD (Cyclin D)
- Mob2 (Mob2)
- rictor (rapamycin-insensitive companion of Tor)
- Rac1 (Rac1)

GO term: protein kinase regulator activity
Modulates the activity of a protein kinase, an enzyme which phosphorylates a protein.
Identifier: GO:0019887
Parent terms: is a kinase regulator activity
Child terms with annotated genes: protein kinase inhibitor activity (17); cAMP-dependent protein kinase regulator activity (3); cyclin-dependent protein kinase regulator activity (22); protein kinase activator activity (36)
